RABEPRAZOLE
Homo sapiens, DGIdb

Targets (26):
- CBX1 (chromobox 1): DTC
- ALDH1A1 (aldehyde dehydrogenase 1 family member A1): DTC
- IL10 (interleukin 10): NCI
- VDR (vitamin D receptor): DTC
- ATP4A (ATPase H+/K+ transporting subunit alpha): inhibitor; ChEMBL, TEND, TTD, TdgClinicalTrial
- RAB9A (RAB9A, member RAS oncogene family): DTC
- CYP2C19 (cytochrome P450 family 2 subfamily C member 19): FDA
- TNF (tumor necrosis factor): NCI
- ATP4B (ATPase H+/K+ transporting subunit beta): inhibitor; ChEMBL, TEND
- PDGFRA (platelet derived growth factor receptor alpha): TTD
- MAPT (microtubule associated protein tau): DTC
- AR (androgen receptor): DTC
- KDR (kinase insert domain receptor): inhibitor; MyCancerGenome, TTD
- KDM4A (lysine demethylase 4A): DTC
- EHMT2 (euchromatic histone lysine methyltransferase 2): DTC
- ALOX15B (arachidonate 15-lipoxygenase type B): DTC
- NFE2L2 (NFE2 like bZIP transcription factor 2): DTC
- FLT1 (fms related receptor tyrosine kinase 1): inhibitor; MyCancerGenome, TTD
- BRAF (B-Raf proto-oncogene, serine/threonine kinase): JAX-CKB
- FLT4 (fms related receptor tyrosine kinase 4): inhibitor; MyCancerGenome, TTD
- NPC1 (NPC intracellular cholesterol transporter 1): DTC
- FGFR1 (fibroblast growth factor receptor 1): inhibitor; MyCancerGenome, TTD
- FGFR3 (fibroblast growth factor receptor 3): inhibitor; MyCancerGenome, TTD
- FGFR2 (fibroblast growth factor receptor 2): inhibitor; MyCancerGenome, TTD
- PDGFRB (platelet derived growth factor receptor beta): TTD
- HEXB (hexosaminidase subunit beta): NCI
